Set: glucose transmembrane transporter activity (GO:0005355)
Species: Danio rerio
Database: FishEnrichr library GO Molecular Function 2018
Set type: genes annotated to a Gene Ontology molecular function

Genes (14):
LOC101882338, slc2a10, slc2a12, slc2a13b, slc2a1a, slc2a1b, slc2a2, slc2a6, slc2a8, slc5a1, slc5a2, slc60a1a, slc60a1b, slc60a2b
